Organism: Drosophila melanogaster
Source: FlyEnrichr library GO Biological Process 2018
Set type: genes annotated to a Gene Ontology biological process

Genes (53):
arm, arr, Asx, Axn, Bap170, brm, bs, by, ct, Delta, Dll, dlp, dpy, dsh, E(spl)m8-HLH, ebi, Fkbp14, fng, H, heph, Hipk, how, Hs3st-B, Hs6st, hyx,
ics, if, Ilk, lgs, mam, mew, mor, mys, N, osa, parvin, Past1, peng, pio, pot, rhea, sca, sfl, sgg, shot, sno, Snr1, stck, Su(dx), Usp8,
vg, wg, wls

Gene list: imaginal disc-derived wing margin morphogenesis (GO:0008587)
